Set: vulval cell fate specification (GO:0072327)
Species: Caenorhabditis elegans
Database: WormEnrichr library GO Biological Process AutoRIF Predicted zscore
Set type: genes predicted for the term from their co-expression with genes already linked to it

Genes (200):
afd-1, agr-1, ags-3, alg-1, apb-1, arrd-4, asd-2, atf-6, baz-2, bed-2, bet-2, C05A9.2, C05D9.7, C05E11.3, C06A6.2, C06B8.7, C08F1.11, C16H3.3, C17H11.6, C34F6.9, C35E7.4, C40A11.6, C52B9.8, cam-1, casc-3,
cbp-1, cdc-14, cec-1, ced-11, ceh-20, ceh-27, ceh-34, ceh-58, ceh-6, cey-1, cfz-2, chd-3, chd-7, cls-3, cnt-2, coh-1, cst-1, cwn-2, daf-1, daf-19, ddr-2, dgn-1, din-1, dip-2, dlg-1,
dpy-21, dpy-22, dpy-27, dsh-1, ebax-1, egl-27, egl-30, egl-46, elt-6, epc-1, epn-1, exc-4, eya-1, F09C8.2, F11D5.1, F13C5.2, F14B4.1, F20C5.6, F26F12.3, F33E2.5, F33G12.6, F46H5.4, F47G4.4, F52G3.1, F53B3.5,
F57A8.1, F57G12.1, F58H1.5, F59C12.3, faxc-1, flcn-1, fox-1, ftt-2, gei-4, gldi-4, goa-1, gogo-1, grdn-1, grk-1, hbl-1, hmr-1, hpk-1, hst-3.2, ifa-3, igcm-3, irx-1, jmjd-3.1, K01A2.3, K04B12.2, K09F5.6,
K10C3.4, kal-1, ldb-1, let-19, let-526, let-607, lgl-1, lin-17, lin-59, lin-66, lit-1, lrch-1, lron-11, M03D4.4, mab-20, madd-2, magi-1, magu-2, mbk-2, mec-8, mig-10, mig-15, miz-1, mls-2, mnp-1,
myrf-2, nab-1, ncam-1, ncx-3, nhr-25, nhr-46, nlr-1, nra-3, nsy-1, nsy-4, osg-1, pat-9, pbrm-1, pha-4, plr-1, plx-2, pptr-1, pqn-41, pqn-80, prkl-1, pros-1, ptp-3, pxd-1, R02D5.1, R03H10.2,
R04E5.8, rabr-1, rgs-1, rhgf-2, sax-3, scd-1, scpl-3, sdn-1, set-19, skr-21, smp-1, somi-1, sor-1, spat-3, spc-1, sto-1, sup-12, sup-37, syd-2, syd-9, syg-2, T09B4.5, T26C12.3, T28F4.1, tbx-2,
tcl-2, tlp-1, toca-1, tol-1, tsp-17, ttbk-7, ttx-1, ttyh-1, unc-5, unc-6, unc-62, unc-70, unc-84, vab-3, W03G11.4, W06H8.6, Y119C1B.10, Y49A10A.2, Y67D8C.9, zag-1, zfp-1, zig-10, ZK287.1, ZK512.1, ztf-6
